PD135775
Homo sapiens, Probes & Drugs

Targets (4):
- F2 (coagulation factor II, thrombin): biochemical pActivity 5.22
- PLAT (plasminogen activator, tissue type): biochemical pActivity 5.07
- PLAU (plasminogen activator, urokinase): covalent; biochemical pActivity 8.1
- PLG (plasminogen): biochemical pActivity 5.3
